Organism: Bos taurus
Source: Gene Ontology annotations
Aspect: cellular component
Evidence codes: IBA biological aspect of ancestor; IDA direct assay; IEA electronic annotation; ISS sequence or structural similarity

Genes annotated directly (16):
- MRPL10: part of, IDA PMID:11551941; IBA; IEA
- MRPL19: part of, IBA; ISS
- MRPL52: part of, IDA PMID:11551941; IEA; IBA
- MRPL49: part of, IBA; IEA; ISS
- MRPL24: part of, ISS; IEA
- MRPS30: part of, IBA; IEA
- MRPL22: part of, IEA; ISS; IBA
- MRPL38: part of, IEA; IBA
- MRPL54: part of, IBA; IEA; ISS
- MRPL11: part of, IEA; ISS; IBA
- MRPL30: part of, IBA; ISS
- MRPL37: part of, ISS; IEA
- MRPL51: part of, IDA PMID:11551941; IBA; IEA
- MRPL55: part of, IDA PMID:11551941; IEA; IBA
- MRPL1: part of, IBA
- MRPL21: part of, IBA; ISS

Genes annotated directly: part of, IEA (6):
MRPS18A A0AAF6YTE4 MRPL41 MRPL39 MRPL40 MRPL57

Genes annotated directly: part of, ISS; IBA; IEA (10):
MRPL15 MRPL43 MRPL9 MRPL12 MRPL4 MRPL46 MRPL2 MRPL16 MRPL42 MRPL34

Genes annotated directly: part of, ISS; IBA (10):
MRPL44, MRPL32, MRPL17, MRPL27, MRPL3, MRPL13, MRPL28, MRPL50, MRPL47, MRPL53

Genes annotated directly: part of, ISS (7):
MRPL33, MRPL18, MRPL20, MRPL48, MRPL45, MRPL14, MRPL58

GO term: mitochondrial large ribosomal subunit
The larger of the two subunits of a mitochondrial ribosome. Two sites on the ribosomal large subunit are involved in translation: the aminoacyl site (A site) and peptidyl site (P site).
Identifier: GO:0005762
Parent terms: is a organellar large ribosomal subunit; is a mitochondrial protein-containing complex; part of mitochondrial ribosome
